# Fruit

Organism: Homo sapiens
Source: Enrichr library Jensen TISSUES
Set type: genes or proteins expressed in a tissue or cell type
Resource: http://tissues.jensenlab.org/

Genes (110):
MMP2 APEX1 COG2 CRP MT-TQ ACSL5 ICAM1 ANXA5 TNF ADIPOQ AKT1 TP53 CYP1A1 GOLPH3 ARAF GLA AGPS HMOX1 CAT APOB PNLIP CD4 RDH11 MACF1 TARBP2
LLGL1 PTGS2 SCP2 JUN CCND1 MTOR RPS16 PPA1 NQO1 HOTAIR GFPT1 NFE2L2 IL1B GLB1 MAPK8 MT-TH CPA2 HPGDS POLR2B COLQ GSTT1 ACSL6 MT-TT CD40LG NUTM1
LOX RAPGEF1 GSTP1 MATK PPARG PON1 PPAN CASP3 MMP9 UCHL3 CXCL8 GAPDH IL6 CELF3 CCL7 PRODH BAZ2B BRIX1 MAPK3 TYR ACSL1 INS PTCHD3 SPEN CLMP
SMPD1 F2 GSTM1 PARP1 CYCS FOS CYP2E1 LEP SIRT1 CASP9 MMD SPICE1 DET1 GUSB ACO1 ZBTB22 PRPF3 SAMHD1 VEGFA XK DEGS1 HMGCR ALB LGALS1 HBS1L
MT-TF DECR1 BGLAP WWOX MGAM TGFB1 GFPT2 C10orf90 PXYLP1 CYP1A2
